peripheral region of growth cone (GO:0090725)
Mus musculus, miEAA, GO Annotations indirect mature

microRNAs (4):
mmu-miR-21a-5p, mmu-miR-340-5p, mmu-miR-590-5p, mmu-miR-5104
